Organism: Homo sapiens
Source: Enrichr library PFOCR Pathways 2023
Set type: genes read from a pathway figure of a published paper
Resource: https://pfocr.wikipathways.org/

Genes (9):
CTLA4 TYK2 CD4 JAK1 STAT3 CD28 JAK3 JAK2 LAT

Gene list: PMC2433332 F3
Study: PMC2433332
